Organism: Mus musculus
Source: Rat Genome Database disease ontology annotations
Evidence codes: EXP inferred from experiment; IDA direct assay; IEP expression pattern; IMP mutant phenotype; ISO sequence orthology

Genes annotated directly (205):
- Reln: severity, IMP PMID:16438965
- Slc1a2: treatment, ISO PMID:20423712
- Bnip3l (BCL2/adenovirus E1B interacting protein 3-like): ISO PMID:15902200; ISO PMID:21029239
- Epcam: ISO PMID:15950761
- Cxcl10: ISO PMID:10825390
- Ghsr: ISO PMID:19352052
- F11: IMP PMID:16533887
- Ina: IEP PMID:29967576
- Pdgfrb: treatment, ISO PMID:16917016
- Crp: ISO PMID:15545914
- Hspa4: IDA PMID:21709150; ISO PMID:17473852
- Il5: ISO PMID:23028794
- Mir29b-1: exacerbates, ISO PMID:35322553
- Trem1: ameliorates, ISO PMID:32736673
- Plat: ISO from CTD PMID:12297567; ISO PMID:14512838
- Cxcr2: ISO from CTD PMID:25257527
- Ngfr: treatment, ISO PMID:22678884
- Hdac5: treatment, ISO PMID:23480850
- Csf3 (colony stimulating factor 3 (granulocyte)): ISO PMID:15530654 | treatment, ISO PMID:19298757
- Slc2a1: treatment, ISO PMID:9419067
- Ntrk2: ISO PMID:32992173 | treatment, ISO PMID:30981830; ISO PMID:31927682
- Acvr1: IMP PMID:33345977
- Smo (smoothened, frizzled class receptor): treatment, ISO PMID:23499832; ISO PMID:23696546
- Egr4: ISO PMID:22645329
- Fadd: treatment, IEP PMID:18950622; ISO PMID:23378241
- Aqp4: treatment, ISO PMID:20815926; ISO PMID:33127515
- Hspd1: ISO from CTD PMID:12374626
- Kcnn4 (potassium intermediate/small conductance calcium-activated channel, subfamily N, member 4): ameliorates, IMP PMID:26661208; ISO PMID:21750563; ISO PMID:25477223
- Apaf1: treatment, ISO PMID:24012531
- Mag: treatment, ISO PMID:15678116
- Gsk3b (glycogen synthase kinase 3 beta): treatment, ISO PMID:28440874
- Vegfa: ISO PMID:27035554 | treatment, ISO PMID:29497380; ISO PMID:30531687
- Eng: IMP PMID:24876084
- Nox1: treatment, ISO PMID:30816157
- Becn1: treatment, ISO PMID:22108007
- Hp: ISO PMID:22103620
- Inhba: IMP PMID:33345977
- Nfe2l2: treatment, ISO PMID:23880501; ISO PMID:24466583
- Apoe: ISO PMID:19623195
- Ap2b1 (adaptor-related protein complex 2, beta 1 subunit): ISO PMID:19240038
- Dnmt3a: ISO PMID:23516428
- Hmox1: treatment, ISO PMID:20888632; ISO PMID:23870531; ISO PMID:24252362
- Cyp2e1: ISO PMID:23002367
- Bdnf: treatment, ISO PMID:20417695; ISO PMID:28202057; ISO PMID:31927682; 1 more
- Sphk2 (sphingosine kinase 2): ISO from CTD PMID:23043544
- Park7: treatment, ISO PMID:17882163
- Ptprz1: ISO PMID:15869933
- Mir494: ameliorates, IMP PMID:31465536; IMP PMID:32239566
- Mir132: IEP PMID:33763412 | treatment, IMP PMID:33763412
- Tnfaip6: ISO from CTD PMID:12374626
- Has2: ISO PMID:11283406
- Sod2: ISO from CTD PMID:21940958
- Tnf: ISO PMID:15647744 | ameliorates, IEP PMID:28630232; ISO PMID:35322553 | treatment, ISO PMID:24916922; ISO PMID:29498696
- Tgfb1 (transforming growth factor, beta 1): ISO PMID:31409163 | ameliorates, IEP PMID:28630232
- Il6: ISO from CTD PMID:12374626 | treatment, ISO PMID:29498696
- Gapdh: ISO PMID:25882840
- Serpinh1: ISO from CTD PMID:12374626
- Bad: treatment, ISO PMID:21891976; ISO PMID:22200499
- Ccl2: ISO from CTD PMID:12374626
- Ghrl: treatment, ISO PMID:19352052
- Ccl7 (C-C motif chemokine ligand 7): ISO from CTD PMID:12374626
- S100b: ISO PMID:23595285
- H19: IEP PMID:32335212; ISO PMID:28203482 | ameliorates, IMP PMID:28630232; ISO PMID:31170091; ISO PMID:35322553
- Grin3a: treatment, ISO PMID:24141895; ISO PMID:30072177
- Grpel1: ISO PMID:12505684
- Pld1: ISO from CTD PMID:12374626
- Aifm1 (apoptosis-inducing factor, mitochondrion-associated 1): ISO PMID:15181376
- Cd36: treatment, IMP PMID:25216018
- Shh: treatment, ISO PMID:22324418
- Fgf2: treatment, ISO PMID:30531687
- Ak1: ISO PMID:16468349
- Htra2: IEP PMID:15306124; ISO PMID:16978742
- Icam1: ISO from CTD PMID:12374626
- Abcc8: treatment, ISO PMID:23149556; ISO PMID:24602692
- Glul: ISO PMID:23595285; ISO PMID:24518488 | treatment, ISO PMID:26024074; ISO PMID:26093193
- Parp1: IMP PMID:21311064; ISO PMID:25882840 | treatment, IMP PMID:23801245; ISO PMID:23143152
- Il1rn: treatment, ISO PMID:7790404
- Epo: treatment, ISO PMID:20547143; ISO PMID:20833153
- Ephb2: ISO PMID:16321245 | treatment, IDA PMID:16321245
- Hmgb1 (high mobility group box 1): treatment, ISO PMID:23480850
- Nos2: IEP PMID:22020035; ISO PMID:21959178
- Cd86 (CD86 antigen): ISO PMID:19053043
- Mir140: ISO PMID:27035554 | ameliorates, IMP PMID:33246036
- Il22b (interleukin 22B): ISO from CTD PMID:25257527
- Slc12a2 (solute carrier family 12, member 2): ISO PMID:27798271 | treatment, ISO PMID:12535773
- F12: IMP PMID:16533887 | treatment, ISO PMID:16533887
- Camk2a: ISO PMID:14688616
- Plau: ISO from CTD PMID:11677890
- Serpinf1: treatment, ISO PMID:22714093
- Bax: treatment, ISO PMID:23143152
- Rpl28: ISO PMID:16805800
- Slpi: treatment, ISO PMID:14500739
- Grin3b: treatment, ISO PMID:30072177
- Casp6: ISO PMID:26868427
- Alox5 (arachidonate 5-lipoxygenase): ISO from CTD PMID:19309543
- Arc: ISO PMID:22645329
- Junb: ISO from CTD PMID:12374626
- Bcl2: treatment, ISO PMID:23143152
- Elane: treatment, ISO PMID:10700596
- Dnmt1: IMP PMID:11726790
- Tlr2: IEP PMID:29039449 | treatment, ISO PMID:20859668; ISO PMID:24723245
- Cxcr3: ISO PMID:10825390
- Nefh: IEP PMID:29967576
- Il11: ISO from CTD PMID:25257527
- Prkcg: ISO PMID:14688616
- Ogg1: treatment, ISO PMID:17920569
- Sirt1: IMP PMID:23600725 | treatment, ISO PMID:23600725
- Upp1: ISO PMID:18457515
- Nefl: IEP PMID:29967576
- Gabra6: ISO from CTD PMID:25257527
- Hvcn1: ISO PMID:31250553
- Igf1: ISO from CTD PMID:25257527
- Tlr4: treatment, ISO PMID:20859668; ISO PMID:24723245
- Il1b: ISO PMID:23028794; ISO from CTD PMID:25257527 | ameliorates, ISO PMID:35322553 | treatment, ISO PMID:24916922; ISO PMID:29498696
- Nampt: treatment, ISO PMID:28495827
- Rbfox3 (RNA binding protein, fox-1 homolog (C. elegans) 3): treatment, ISO PMID:30531687
- Mir19a: IEP PMID:32335212
- Tnfrsf1a: ISO PMID:15647744
- Snap91: ISO PMID:19240038
- Agt: ISO PMID:24090950
- App: treatment, ISO PMID:28963051
- Hamp: ISO PMID:21957487
- Casp3: treatment, ISO PMID:21891976; ISO PMID:23143152; ISO PMID:26868427
- Xrcc1: ISO PMID:17412650
- Serpine1: ISO PMID:14512838
- Mtor: ISO PMID:24583056 | treatment, ISO PMID:21185267; ISO PMID:23777415
- Edn1: ISO from CTD PMID:17197033
- Cxcl2: ISO from CTD PMID:12374626
- Egr2: ISO PMID:22645329
- Grn: treatment, IEP PMID:23972823
- Il4: ISO PMID:23028794
- Casp9 (caspase 9): treatment, ISO PMID:26868427
- Hdac9: ISO PMID:23480850
- Bnip3: ISO PMID:17379825
- Mapt: IMP PMID:28886009; ISO PMID:28886009 | treatment, ISO PMID:25903928
- Lig3: ISO PMID:17412650
- Il6ra: EXP from CTD PMID:21940958
- Crh: ISO PMID:21741032
- F2: ISO from CTD PMID:29651748
- C1qtnf6: ameliorates, ISO PMID:35322553
- C3: ISO PMID:22103620; ISO from CTD PMID:23199288
- Mt3: ISO PMID:8869568
- Ace2 (angiotensin converting enzyme 2): ISO PMID:24090950
- Nfkbia: treatment, ISO PMID:21122797
- Nqo1: ISO PMID:21120604 | treatment, ISO PMID:25069640
- Hdac4: treatment, ISO PMID:23480850
- Acvr2b: IEP PMID:33763412
- Gap43: treatment, ISO PMID:30531687
- Mir107 (microRNA 107): ISO PMID:26294080
- Smox: ISO from CTD PMID:30576531
- Il6st (interleukin 6 signal transducer): ISO from CTD PMID:21940958
- Sod1: ISO PMID:22133807 | treatment, ISO PMID:22001340
- Eif2s1: treatment, ISO PMID:19763736; ISO PMID:23669639
- Hif1a: treatment, ISO PMID:21029239
- Mapk3: treatment, ISO PMID:27152455; ISO PMID:35218623
- Slc9a1: treatment, ISO PMID:31250553
- Fos: ISO from CTD PMID:12374626
- Ikbkb: treatment, IMP PMID:16286924
- Grin2b: ISO PMID:30072177
- Polb: ISO PMID:17412650
- Adora1: ISO from CTD PMID:23437309
- Alb: treatment, ISO PMID:22227456
- Pdgfra: treatment, ISO PMID:16917016
- Ireb2: treatment, ISO PMID:39252618
- Calca: treatment, ISO PMID:30531687
- Cldn5: treatment, ISO PMID:24842554
- Bcan: ISO PMID:15869933
- Creb1: treatment, ISO PMID:35218623
- Crtc1: treatment, ISO PMID:20417695
- Grin2a: treatment, ISO PMID:30072177
- Nod2 (nucleotide-binding oligomerization domain containing 2): treatment, ISO PMID:24842554
- Egr1: ISO PMID:22645329
- Cdk5: IMP PMID:24920629
- Mapk1: treatment, ISO PMID:27152455; ISO PMID:35218623
- Ager: ISO PMID:24211797; ISO from CTD PMID:25446913
- Hdac2: exacerbates, IMP PMID:32239566
- Epn1: ISO PMID:19240038
- Grin1: treatment, ISO PMID:26674869; ISO PMID:30072177
- Il10: ameliorates, IEP PMID:28630232
- Nae1: ISO PMID:21386696
- Xdh: ISO from CTD PMID:12374626
- Dicer1: ISO PMID:26294080
- Fgf21: ISO from CTD PMID:25257527
- Runx1: ISO PMID:24672479
- Ncam1: treatment, ISO PMID:29497380; ISO PMID:32962079
- Gdnf: treatment, ISO PMID:20468049; ISO PMID:21347705; ISO PMID:28202057; 1 more
- Ercc6: ISO PMID:9974119
- Th: ISO PMID:21366664
- Ngf: ISO from CTD PMID:10408807 | treatment, ISO PMID:29409115
- Stat3: ISO from CTD PMID:21940958
- Mmp9: ISO from CTD PMID:19309543 | treatment, ISO PMID:24842554
- Irf4 (interferon regulatory factor 4): ISO PMID:25652434
- Proc (protein C): treatment, IMP PMID:24159062
- Gsn: IMP PMID:18234195 | ameliorates, IMP PMID:9927495
- Nefm: IEP PMID:29967576
- Ace: treatment, ISO PMID:24471927
- Pawr: IEP PMID:16403464; ISO PMID:19352052 | treatment, IMP PMID:11323519
- Atf3 (activating transcription factor 3): ISO from CTD PMID:12374626
- Rgma: treatment, ISO PMID:21840379; ISO PMID:23275173
- Gch1: treatment, ISO PMID:24956890
- S100a5: ISO from CTD PMID:25257527
- Nrg1: ameliorates, ISO PMID:30206770 | treatment, ISO PMID:20691195
- Mir210: treatment, ISO PMID:34337881
- Dynll1: ISO PMID:9522364
- Il13: ISO PMID:23028794

Disease: middle cerebral artery infarction
NECROSIS occurring in the MIDDLE CEREBRAL ARTERY distribution system which brings blood to the entire lateral aspects of each CEREBRAL HEMISPHERE. Clinical signs include impaired cognition; APHASIA; AGRAPHIA; weak and numbness in the face and arms, contralaterally or bilaterally depending on the infarction.
Identifier: DOID:3525
Synonyms: cerebral infarction, middle cerebral artery; Left Middle Cerebral Artery Infarction; MCA Infarction; MCAO; Middle Cerebral Artery Circulation Infarction; Middle Cerebral Artery Embolic Infarction
Parent terms: is a cerebral infarction; is a cerebral arterial disease
